# SOX14 (SRY-box transcription factor 14)

Organism: Homo sapiens
Source: ChEA3, ARCHS4 co-expression library
Content: the 300 genes whose expression follows the factor's most closely across public RNA-seq samples

Co-expressed genes (300):
MTND4P3, CCDC136, GOT2P1, TAS2R38, EN1, NTMT1, WDR97, RPL7P31, BIRC3, VGLL1, OR7K1P, SLC9A4, ALS2, CEP63, USP9YP35, FOXN4, IGHVIII-25-1, MAGEA8, PAGE4, KRT19P4, ZNF225, CTSLP2, FGF7P1, HAP1, ZKSCAN3,
FBXL16, HERC2P5, HERC2P8, XAGE3, FHP1, COL28A1, URM1, MCF2, STMN2, DCAF8, TALDO1, CLNK, BSNDP3, STMN4, GINS4, PTX4, PLD6, SMIM18, GAP43, IGKV1OR9-2, MTND3P9, LCN6, PDPK2P, FNDC9, HLA-T,
XKR4, SYBU, ACKR2, NAALADL2, IFT22, VSX2, UQCRHL, L2HGDH, CDH8, FAM133A, RPL31P47, FAM90A6P, ZNF462, CATSPERQ, KYNUP2, ST13P21, NKX6-1, LRATD1, SOCS5P5, TMEM248P1, MGAT4C, TCAF1, TBC1D8B, CBLN4, RPS6KA5,
MSANTD3-TMEFF1, CEP89, CELF5, NMUR2, GSDME, RAB3C, RNF152, ZBTB46, SNX18P7, FBLL1, BEX2, MTCL1P1, CELF4, REXO1L12P, NELL1, TUBA1A, PCDH17, OR7E94P, BANF1P1, LINC00328-2P, RNF157, NBR2, XAGE2, MARVELD3, RAB11AP2,
MAP1B, MYT1L, BTBD9, SAPCD2P2, CHRNA4, GPR173, NEK5, ORC4, KPNA5, CXXC4, NME7, CSRNP3, KCNA6, RPS12P10, XKR9, SOX1, KCNJ18, GNAL, NREP, STMN1, SPC25, CXADR, TMEM121B, GABRB3, SENP7,
XPR1, IHO1, OR11H5P, ARMC10, ADSL, VAV3, HCN4, GNG3, SCN3B, SVOP, BEX4, ELAVL4, KIF3A, FAM197Y4, TUBB2B, PFN4, CDK20, OGG1, PAK5, PCSK7, SLC32A1, OR1AB1P, CDHR4, SLC29A4P1, USP27X,
OR4C50P, FBXL20, GRIK1, BEX5, CRMP1, DACH1, CENPI, OR10AB1P, CDH7, TFAP2C, SYT4, ACYP1, RUNX1T1, CYP8B1, KLHL42, SLC6A4, USF2, SLCO3A1, ZNF554, INTS6, SMIM17, INA, SLC35E3, PEG3, FGF22,
OR6C69P, NSG1, GCM1, SEZ6L2, OR51H1, NDUFAF4P4, MORN4, SPRED3, MAPT, ISM2, MTNR1A, OARD1, TUBB2A, COL6A4P1, ZNF425, TRIM58, ASB18, CNGA2, ITSN1, GLRA2, ABCC9, EBF3, MPHOSPH9, U2AF1, KCTD9P6,
VPS8, GPR26, ZNF536, LSM11, OR4S2, KLHL33, ONECUT3, SPATA31D2P, DISP2, OR7G3, ABI2, SRSF12, DNM1P49, NOP56P3, SLC52A1, ZNF791, SLC15A5, MAGI1, CTNNA2, NDUFA11, NNAT, FAM221A, PCDHA4, KIDINS220, GJA8,
GNE, ZBTB8A, RPEP1, RTN1, TTC7B, CLHC1, ADAMTS4, OR7G15P, ZNF165, HCAR1, ZNF506, RGPD1, LHX5, EMC3-AS1, GRIA4, PBX3, KISS1R, HMGN2P24, PGM2L1, DAAM1, EPN1, NCAM1, WDR17, PTPRD, DTX3,
NHLH2, CNIH2, BRINP1, DCLK2, SCN3A, DIRAS1, ORC6, BCAS4, TCEANC2, SPINK9, SBK1, SLC13A4, NOVA1, FXYD6P3, SHISA9, GRAMD2A, PPM1E, OSBPL9P4, GPM6A, ZNF556, UCHL1, CMC2, PAK3, ASZ1, CACNA1E,
VSTM5, NEK4P3, POLQ, ZBTB7C, ARG2, ADRA2A, H3P41, ACOT7, NXPE2, TSHZ3, PSPN, ATG10, NSG2, ZBTB8B, H3-3A, MARCKSL1, NTM, SPIRE2, DOC2B, ZNF415, CA10, TMEM237, GAPDHP34, GUSBP5, KCNH8
